Organism: Xenopus laevis
Source: Alliance of Genome Resources disease annotations
Evidence codes: IEA electronic annotation

Associated genes (1):
- hsf2bp.L (heat shock transcription factor 2 binding protein L homeolog): implicated via orthology, IEA based on HSF2BP (Hsa)

Disease: primary ovarian insufficiency 19
A primary ovarian insufficiency characterized by irregular menses that cease in the third decade of life that has material basis in homozygous or compound heterozygous mutation in the HSF2BP gene on chromosome 21q22.
Identifier: DOID:0112278
Synonyms: POF19; POI19; premature ovarian failure 19
Parent terms: is a autosomal recessive disease; is a primary ovarian insufficiency
